Organism: Homo sapiens
Source: Harmonizome dataset GAD Gene-Disease Associations
Set type: disease
Association: gene-disease associations curated from genetic association studies
Measurement: genetic association by data aggregation from genome-wide association and other genetic association studies

Genes (26):
- GSTM1 (glutathione S-transferase mu 1)
- TALDO1 (transaldolase 1)
- FCGR3A (Fc gamma receptor IIIa)
- EGFR (epidermal growth factor receptor)
- MDM2 (MDM2 proto-oncogene)
- GSTP1 (glutathione S-transferase pi 1)
- CYP1A1 (cytochrome P450 family 1 subfamily A member 1)
- GSTT1 (glutathione S-transferase theta 1)
- ABCG2 (ATP binding cassette subfamily G member 2 (JR blood group))
- ABCB1 (ATP binding cassette subfamily B member 1)
- HP (haptoglobin)
- CYP3A5 (cytochrome P450 family 3 subfamily A member 5)
- IL18 (interleukin 18)
- GNB3 (G protein subunit beta 3)
- CASP3 (caspase 3)
- TGFB1 (transforming growth factor beta 1)
- ERCC2 (ERCC excision repair 2, TFIIH core complex helicase subunit)
- PTPN13 (protein tyrosine phosphatase non-receptor type 13)
- CYP1B1 (cytochrome P450 family 1 subfamily B member 1)
- CYP2E1 (cytochrome P450 family 2 subfamily E member 1)
- CCND1 (cyclin D1)
- PIN1 (peptidylprolyl cis/trans isomerase, NIMA-interacting 1)
- DNMT3B (DNA methyltransferase 3 beta)
- XRCC1 (X-ray repair cross complementing 1)
- NAT2 (N-acetyltransferase 2)
- NQO1 (NAD(P)H quinone dehydrogenase 1)

Gene list: carcinoma, squamous cell; head and neck neoplasms
disease cluster belonging to disease group cancer (Genetic Association Database)
